Organism: Sus scrofa
Source: Gene Ontology annotations
Aspect: biological process
Evidence codes: IEA electronic annotation

Genes annotated directly: involved in, IEA (23):
- POU4F2 (POU class 4 homeobox 2)
- JAG1 (jagged canonical Notch ligand 1)
- A0A8W4F7C7
- LOC100517830 (melanoma antigen preferentially expressed in tumors-like)
- SUZ12 (SUZ12 polycomb repressive complex 2 subunit)
- SOSTDC1 (sclerostin domain containing 1)
- WNT1 (Wnt family member 1)
- LOC100737881 (PRAME family member 12)
- LOC100737926 (PRAME family member 27 pseudogene)
- A0A286ZRG3
- LOC100517101 (PRAME family member 27 pseudogene)
- PRAME (PRAME nuclear receptor transcriptional regulator)
- OVOL2 (ovo like zinc finger 2)
- LOC100624852 (melanoma antigen preferentially expressed in tumors-like)
- TGFB1 (transforming growth factor beta 1)
- LOC100625127 (melanoma antigen preferentially expressed in tumors-like)
- HES5 (hes family bHLH transcription factor 5)
- TENT5C (terminal nucleotidyltransferase 5C)
- DSP (desmoplakin)
- OVOL3 (ovo like zinc finger 3)
- TWIST1 (twist family bHLH transcription factor 1)
- A0A287AHD6
- NOG (noggin)

Further genes annotated to more specific terms (272):
ABCA5, ADAMTS12, ADAMTS7, ADGRV1, ADIPOQ, ADIPOR1, AKIRIN1, ANKRD2, ANXA1, APCS, APPBP2, ARHGEF2, ASCL1, ASCL2, ATOH1, BHLHA15, BHLHE41, BMP2, BMP7, C1QC, CALR, CAV3, CBFB, CCDC85B, CCL11,
CCL3L1, CCN3, CCN4, CD69, CDC73, CDK5RAP2, CDK6, CDKL3, CHADL, CHRD, CITED1, CNTF, CNTFR, CNTN4, COL5A1, CTLA4, CTNNB1, CTR9, DAB2IP, DIP2B, DISP3, DKK1, DLL1, DLX1, DLX2,
DNMT1, DPF2, DPYSL5, DTX1, E2F1, EDNRB, EFEMP1, ENPP1, EPHA4, EPHA7, EPHB1, EREG, ERFE, EXTL3, F1RTW1, F2, FBN1, FBXO11, FBXW7, FERMT2, FGF23, FLCN, FOXA1, FOXA2, FOXE3,
FOXJ1, FOXJ2, FOXO1, FOXO4, FOXP3, FSTL3, FZD7, GDF3, GDF5, GDPD2, GLI3, GLIS1, GORASP1, GPER1, GPR137B, GPR3, GPR55, GPS2, GREM1, GSK3A, HDAC5, HES1, HEY1, HEY2, HOXA5,
HOXA7, HOXA9, HOXB8, HSPA9, ID2, ID3, IFNB1, IGDCC4, IGF2, IHH, IL17D, IL17RD, IL2, IL29, INPP5D, IQCB1, IRF1, ITGAV, ITGB3, JAK3, KRT15, LAG3, LBH, LDB1, LDLRAD4,
LEO1, LIMD1, LOC100520680, LOC102165761, LOXL3, LRP3, LRP4, LRP5, LRRC17, LTF, MAD2L2, MAFB, MAP2, MARK1, MDK, MECP2, MED1, MEIS1, MEIS2, MESP1, MIXL1, MMP9, MSTN, MSX1, MT3,
MYC, MYOCD, NELFB, NFATC1, NFATC2, NFATC3, NFE2L2, NFKBIA, NKX2-1, NKX2-5, NKX3-2, NOCT, NOTCH1, NPHP3, NR1D1, OSR1, PCID2, PCM1, PDGFB, PKP2, PPARA, PPARD, PPP2CA, PRICKLE1, PRKACA,
PRTG, PTBP1, PTGR3, PTK2B, PTN, PTPN11, QKI, RAPGEF2, RARA, RB1, RBPMS2, RC3H1, RC3H2, RFLNA, RFLNB, RHOA, RIOX1, RPL3L, RTN4, RTN4R, RUNX3, S1PR3, SDHAF2, SEMA3G, SEMA4D,
SFRP1, SFRP2, SHH, SHOC2, SIRT2, SIX3, SIX4, SKI, SLC7A10, SMAD4, SMAD6, SMAD7, SNAI2, SOX11, SOX4, SOX6, SOX9, SPRED1, SPRED2, SPRY1, SPRY2, SPSB3, SRA1, STAT1, STAT5A,
STAT5B, TBX21, TCF15, TCF23, TCTA, TGFBR1, TMEM131L, TMEM176A, TMEM178A, TMEM53, TMEM98, TMSB4X, TNF, TNFAIP6, TP53INP1, TREM2, TRIB1, TRIB2, TRIM6, TRIO, TSKU, TUNAR, TWIST2, UCN2, ULK1,
ULK2, USF3, VASN, VEGFA, VEGFC, WEE2, WNT10B, WNT3A, WNT5A, WNT7A, WWTR1, YAP1, YTHDF2, ZBED6, ZBTB16, ZBTB7B, ZC3H8, ZEB1, ZFPM1, ZFPM2, ZNF750, ZNF800

GO term: negative regulation of cell differentiation
Any process that stops, prevents, or reduces the frequency, rate or extent of cell differentiation.
Identifier: GO:0045596
Synonyms: down regulation of cell differentiation; down-regulation of cell differentiation; downregulation of cell differentiation
Parent terms: is a regulation of cell differentiation; is a negative regulation of cellular process; is a negative regulation of developmental process
Regulates: negatively regulates cell differentiation
Child terms with annotated genes: negative regulation of cell fate commitment (9); negative regulation of epithelial to mesenchymal transition (25); negative regulation of cell development (98); negative regulation of macrophage derived foam cell differentiation (6); negative regulation of epithelial cell differentiation (20); negative regulation of chondrocyte differentiation (14); negative regulation of fat cell differentiation (24); negative regulation of myeloid cell differentiation (39); negative regulation of myoblast differentiation (11); negative regulation of neuron differentiation (22); negative regulation of osteoblast differentiation (21); maintenance of animal organ identity (4); negative regulation of muscle cell differentiation (31); negative regulation of hematopoietic progenitor cell differentiation (9); negative regulation of endodermal cell differentiation (2); negative regulation of myofibroblast differentiation (3); negative regulation of cardiocyte differentiation (7); negative regulation of mesodermal cell differentiation (2); negative regulation of stem cell differentiation (15); negative regulation of skeletal muscle cell differentiation (5); negative regulation of vasculogenesis (1)
